# regulation of microtubule-based process

Organism: Mus musculus
Source: Gene Ontology annotations
Aspect: biological process
Evidence codes: IBA biological aspect of ancestor; IDA direct assay; IEA electronic annotation; IMP mutant phenotype; ISO sequence orthology; ISS sequence or structural similarity

Any process that modulates the frequency, rate or extent of any cellular process that depends upon or alters the microtubule cytoskeleton.

Genes annotated directly (13):
- Klhl42 (kelch-like 42): involved in, ISS; IBA; IEA; ISO
- Memo1 (mediator of cell motility 1): involved in, ISS; IEA; ISO
- Macf1 (microtubule-actin crosslinking factor 1): involved in, IMP PMID:21295697; ISS; IBA; IEA; 1 more
- Cep120 (centrosomal protein 120): acts upstream of or within, IMP PMID:17920017
- Erbb2 (erb-b2 receptor tyrosine kinase 2): involved in, ISS; IEA; ISO
- Gsk3b (glycogen synthase kinase 3 beta): involved in, IDA PMID:21295697; IEA; ISO
- Clasp2 (CLIP associating protein 2): involved in, ISS; ISO
- Diaph1 (diaphanous related formin 1): involved in, ISS; IEA; ISO
- Apc (APC, WNT signaling pathway regulator): involved in, ISS; ISO
- Tacc2 (transforming, acidic coiled-coil containing protein 2): acts upstream of or within, IMP PMID:17920017 | involved in, IEA
- Tacc3 (transforming, acidic coiled-coil containing protein 3): acts upstream of or within, IMP PMID:17920017 | involved in, IEA
- Map10 (microtubule-associated protein 10): involved in, ISS; ISO
- Tacc1 (transforming, acidic coiled-coil containing protein 1): acts upstream of or within, IMP PMID:17920017 | involved in, IEA

Further genes annotated to more specific terms (275):
Abl1, Adam7, Agrn, Akap9, Alms1, Ankrd53, Anxa5, Apc2, Arhgef2, Arhgef7, Arl2, Atat1, Atf5, Atxn7, Aurkb, Azin1, Bbof1, Bbs1, Bbs2, Bbs4, Bicd1, Bicd2, Bmerb1, Bora, Borcs5,
Caly, Camsap1, Camsap2, Camsap3, Capzb, Catsper1, Cav1, Cav3, Ccdc15, Ccdc39, Ccdc40, Ccdc88c, Ccnf, Ccnl1, Ccnl2, Ccr6, Ccsap, Cdh5, Cdk11b, Cdk2ap2, Cdk5r1, Cdk5rap2, Cdkl5, Cdkn1b, Cenatac,
Cep131, Cep192, Cep295, Cep295nl, Cep70, Cep76, Cep97, Cfap20, Cfap206, Cfap298, Cfap43, Cfap45, Cfap69, Chmp1a, Chmp1b, Chmp2a, Chmp2b, Chmp3, Chmp4c, Chmp5, Chmp6, Chmp7, Chordc1, Cib1, Ckap2,
Ckap2l, Ckap5, Clasp1, Clip1, Clip3, Cltc, Clxn, Cnih2, Cpap, Cyb5d1, Cyld, D7Ertd443e, Dctn1, Defb1, Diaph3, Dixdc1, Dnaaf1, Dnah11, Drc1, Drc2, Drg1, Dst, Dync1h1, Dync1li1, Dynlt2b,
Dyrk1a, Efna5, Eml2, Eml3, Eml4, Epha3, Eppin, Fam107a, Fbxw5, Fes, Fez1, Fgf13, Fkbp4, Fnta, Fsd1, Gas2l1, Gas2l2, Gba2, Gda, Gen1, Git1, Gnai1, Gpsm2, Grk2, Gsk3a,
Hap1, Hdac6, Hdgfl3, Hnrnpu, Hspa1a, Hspa1b, Hsph1, Htr1a, Ift54, Inpp5j, Iqcf1, Irgc, Kat2a, Kat2b, Katnb1, Kif18a, Kif21a, Kif3a, Kif9, Kifc1, Lamp1, Map1a, Map1b, Map1s, Map2,
Map4, Map6, Map6d1, Map9, Mapk15, Mapk8, Mapre1, Mapre2, Mapre3, Mapt, Mark2, Mark4, Mcph1, Mecp2, Met, Mid1, Mid1ip1, Mkks, Nat10, Nat9, Nav3, Nefh, Nme7, Npm1, Nubp1,
Numa1, Nup62, Odad2, Or4m1, Pafah1b1, Pak1, Parp3, Pdcd6ip, Pde4dip, Pkd1, Pkhd1, Plk1, Plk2, Plk4, Poc1a, Poc1b, Ppp1r35, Ppp2cb, Prdm14, Prkaa1, Prkaa2, Prkaca, Prune1, Psrc1, Rac1,
Rae1, Rbm14, Rcc1, Rgn, Rhoa, Ripor2, Rnase10, Rnase9, Rnf4, Rock1, Rock2, Rp1, Rps3, Rsph4a, Rufy3, Rufy4, Sass6, Saxo6, Senp6, Sgk1, Sirt1, Ska1, Ska2, Ska3, Slain1,
Slain2, Slc39a12, Snca, Spag5, Spag6l, Spast, Specc1l, Spef1, Spice1, Spinkl, Stil, Stk11, Stmn1, Stmn2, Stmn3, Stmn4, Stmnd1, Tac1, Tac2, Tac4, Tacr1, Tacr2, Tacr3, Taok1, Tbcd,
Tex101, Tmem67, Togaram1, Tppp, Tppp2, Tpr, Tpx2, Trim36, Trim37, Trim46, Trim54, Trim58, Trpv4, Ttbk2, Ttc21b, Ttll6, Tubb4a, Vps4b, Wdr47, Wdr62, Wfdc6a, Wfdc6b, Wnt3a, Xpo1, Xrcc3

Identifier: GO:0032886
Parent terms: is a regulation of cellular process
Regulates: regulates microtubule-based process
Child terms with annotated genes: regulation of spindle elongation (1); regulation of centrosome cycle (59); regulation of microtubule-based movement (70); regulation of microtubule cytoskeleton organization (170)
